WZ-3146
Homo sapiens, Probes & Drugs

Targets (5):
- BLK (BLK proto-oncogene, Src family tyrosine kinase): cellular pActivity 7.7
- BMX (BMX non-receptor tyrosine kinase): cellular pActivity 9.4
- EGFR (epidermal growth factor receptor): covalent; biochemical pActivity 8.17; cellular pActivity 5.74
- JAK2 (Janus kinase 2): cellular pActivity 5.7
- JAK3 (Janus kinase 3): cellular pActivity 7.46
